retinol binding
Drosophila melanogaster, Gene Ontology annotations

Binding to retinol, vitamin A1, 2,6,6-trimethyl-1-(9'-hydroxy-3',7'-dimethylnona-1',3',5',7'-tetraenyl)cyclohex-1-ene, one of the three components that makes up vitamin A. Retinol is an intermediate in the vision cycle and it also plays a role in growth and differentiation.

Identifier: GO:0019841
Synonyms: vitamin A1 alcohol binding; vitamin A1 binding
Parent terms: is a retinoid binding; is a vitamin binding; is a alcohol binding
Aspect: molecular function
Evidence codes: IDA direct assay

Genes annotated directly (1):
- apolpp (apolipophorin): enables, IDA PMID:8031123
